thick tail
Mus musculus, Mouse Genome Informatics, Mammalian Phenotype annotations of single-gene genotypes

a tail with a greater diameter than normal

Identifier: MP:0000588
Parent terms: is a abnormal tail morphology

Genes whose perturbation gives this phenotype (17):
- Adamtsl2 (ADAMTS-like 2): Adamtsl2<stb>/Adamtsl2<stb> PMID:5713631
- Arsb (arylsulfatase B): Arsb<m1J>/Arsb<m1J>
- Chy6: Chy6/Chy6<+> PMID:12644183
- Dbf (doublefoot): Dbf/Dbf<+> PMID:9062079
- Fgf3 (fibroblast growth factor 3): Fgf3<tm1Sng>/Fgf3<tm1Sng> PMID:14623822
- Gusb (glucuronidase, beta): Gusb<mps-2J>/Gusb<mps-2J> PMID:11228259; Gusb<mps>/Gusb<mps> PMID:2495302
- Hi: Hi/Hi<+>; Hi/Hi
- Hoxb13 (homeobox B13): Hoxb13<tm2Mrc>/Hoxb13<tm2Mrc> PMID:12679105; Hoxb13<tm1Mrc>/Hoxb13<tm1Mrc> PMID:12679105; Hoxb13<tm3Mrc>/Hoxb13<tm3Mrc> PMID:12679105; 1 more
- Lrig1 (leucine-rich repeats and immunoglobulin-like domains 1): Lrig1<tm1Ita>/Lrig1<tm1Ita> PMID:12067728
- Nkx3-2 (NK3 homeobox 2): Nkx3-2<tm1Bobh>/Nkx3-2<tm1Bobh> PMID:10449756
- Npr2 (natriuretic peptide receptor 2): Npr2<cn>/Npr2<cn> PMID:5713631
- ocd (osteochondrodystrophy): ocd/ocd PMID:2013688
- Papss2 (3'-phosphoadenosine 5'-phosphosulfate synthase 2): Papss2<bm>/Papss2<bm> PMID:5713631
- Ptch1 (patched 1): Ptch1<mes>/Ptch1<mes> PMID:8830098
- Rgsc431: Rgsc431/Rgsc431<+>
- smc (spondylo-metaphyseal chondrodysplasia): smc/smc
- Tht (thick tail): Tht/Tht<+> PMID:7672577
